CLG1 (Saccharomyces cerevisiae): relations recorded in curated interaction databases

CLG1 interacts with CCR4 (BioGRID) [PMID 29158339]; LAP3 (IntAct) [PMID 16554755]; NAB2 (BioGRID) [PMID 19840948]; SSA1 (IntAct/BioGRID) [PMID 23217712]; SSA2 (IntAct/BioGRID) [PMID 23217712].